Tomato brown rugose fruit virus Tom1-Jo: curated Gene Ontology annotations
Source: UniProt-GOA
Evidence codes: ISS sequence or structural similarity

ATP hydrolysis activity (molecular function, GO:0016887)
- A0A0S2T050 (Replicase large subunit): enables, ISS
